Organism: Homo sapiens
Source: Alliance of Genome Resources disease annotations
Evidence codes: IAGP association of genotype and phenotype

Associated genes (1):
- COLEC10 (collectin subfamily member 10): implicated, IAGP

Disease: 3MC syndrome 3
A 3MC syndrome that has material basis in a compound heterozygous mutation in the COLEC10 gene on chromosome 8q24.
Identifier: DOID:0060577
Synonyms: 3MC3; COLEC10-RELATED CONDITION; facial clefting syndrome, Gypsy type; Malpuech facial clefting syndrome; Malpuech syndrome
Parent terms: is a 3MC syndrome; is a congenital heart disease; is a Developmental Disabilities
